DNA clamp loader activity
Canis lupus familiaris, Gene Ontology annotations

Facilitating the opening of the ring structure of the PCNA complex, or any of the related sliding clamp complexes, and their closing around the DNA duplex, driven by ATP hydrolysis.

Identifier: GO:0003689
Synonyms: DNA clamp loading ATPase activity
Parent terms: is a ATP-dependent activity, acting on DNA
Aspect: molecular function
Evidence codes: IBA biological aspect of ancestor; IEA electronic annotation

Genes annotated directly (3):
- CHTF18 (chromosome transmission fidelity factor 18): contributes to, IBA; IEA
- RAD17 (RAD17 checkpoint clamp loader component): enables, IEA
- RFC1 (replication factor C subunit 1): enables, IEA

Genes annotated directly: contributes to, IBA; IEA | enables, IEA (4):
- RFC5 (replication factor C subunit 5)
- RFC2 (replication factor C subunit 2)
- RFC3 (replication factor C subunit 3)
- RFC4 (replication factor C subunit 4)
